Organism: Homo sapiens
Source: Harmonizome dataset GeneRIF Biological Term Annotations
Set type: biological term
Association: gene-biological term associations from literature-supported statements describing functions of genes
Measurement: association by literature curation

Genes (145):
ACTA1, ACTB, ACTC1, ACTG1, ACTRT1, ACTRT2, AHNAK, ANTXR1, ANXA2, AQP2, ATRX, BAIAP2, BRCA2, CALD1, CALM1, CAP1, CASP3, CD55, CD59, CDC42, CDH5, CDK1, CFL1, CFL2, CFTR,
CHMP4A, CHMP4B, CLRN1, COL1A1, COL1A2, CRYAB, CSRP3, CTNNA3, CTTN, CXCL8, DES, DIXDC1, DMC1, DMTN, DSTN, EHD2, EIF3K, ELP3, EPPK1, EPS8, EVL, EZH2, F2, FBN1, FHOD1,
FLNA, FMNL2, FRMPD4, FSCN1, GAN, GFAP, GJB6, GSK3B, GSN, IFT54, INF2, INS, IQGAP1, KRT1, KRT14, KRT17, KRT18, KRT8, KRT9, LMNA, LMOD3, LRRK2, MAP2, MAPK1, MAPK14,
MAPK3, MAPT, MARK1, MBP, MIR224, MLPH, MYBPC3, MYH10, MYH11, MYH14, MYH7, MYH9, MYO10, MYO18A, MYO1C, MYO5A, MYO6, NCK1, NCKIPSD, NEB, NEBL, NF1, NHEJ1, NOX1, NPHS1,
PDCD6IP, PDPK1, PFN1, PLEC, PRPH, PYCARD, RAB11FIP1, RAB35, RAC1, RAD51, RANBP2, RCHY1, RECQL5, RHOA, RUVBL1, S100A4, S100P, SEPTIN2, SEPTIN6, SEPTIN7, SH2B1, SNCA, SPIRE1, SRC, SS18,
SYNJ2, TARDBP, TCAP, TCHP, TGM3, TGM5, TMOD3, TMSB10, TNNC1, TNNI3, TPM1, TREM2, TUBGCP6, TXNRD1, TYROBP, VASP, VCL, VIL1, VIM, XRCC4

Gene set: filaments
